Gene set: Autoimmune myocarditis
Species: Homo sapiens
Database: Enrichr library Rare Diseases GeneRIF ARCHS4 Predictions
Set type: genes associated with a disease
Resource: https://www.ncbi.nlm.nih.gov/gene/about-generif

Genes (200):
ACOD1, ACSL1, ADA2, ADAM8, ADGRE2, ADORA2A, AIF1, AMPD3, AOAH, AP5B1, APOBR, AQP9, ARAP1, ARHGAP30, ARID5A, ARRB2, BCL3, C1QA, C1QC, C3AR1, C5AR1, CAPG, CASP5, CCL3L3, CCR1,
CCR5, CCRL2, CD14, CD163, CD274, CD4, CD40, CD53, CD68, CD86, CEBPB, CLEC4E, CMKLR1, CMPK2, CREG1, CSF1R, CTSB, CTSS, CTSZ, CXCL3, CYBA, CYBB, CYTH1, CYTH4, DHX58,
DOCK2, DRAM1, EFHD2, EHD1, ELF4, ELL, EMILIN2, FCER1G, FCGRT, FERMT3, FGR, FMNL1, FOLR2, FTL, GBP2, GMIP, GPR132, GPR84, GPSM3, GRAMD1A, GRN, HCK, HCLS1, HELZ2, HLA-A,
HLA-B, HLA-DRB1, HLA-E, ICAM1, IER3, IFI30, IFNGR2, IL10, IL10RA, IL15RA, IL1B, IL1RN, IL27, IRAK2, IRF1, IRF5, IRF7, ISG20, ITGAX, LACTB, LAP3, LAPTM5, LCP1, LCP2, LGALS9,
LGMN, LILRA6, LILRB1, LILRB2, LILRB3, LILRB4, LILRB5, LITAF, LYN, MAN2B1, MAPKAPK2, METRNL, MGAT1, MMP19, MMP9, MOB3C, MPEG1, MSC, MX2, MYO1G, MYO9B, NCF2, NCKAP1L, NFKB1, NFKB2,
NFKBIE, NINJ1, NIPAL4, NOD2, NPL, OASL, OGFR, OSCAR, PARP10, PARP12, PFKFB3, PIK3AP1, PIK3R5, PILRA, PIM3, PLAUR, PLEKHO1, PLEKHO2, PML, PPP1R18, PRKCD, PSAP, PTAFR, PTPN6, RAB7B,
RASSF5, RELB, RHOG, RNASE1, RNF19B, SBNO2, SECTM1, SIGLEC1, SIGLEC9, SIRPA, SLAMF1, SLAMF7, SLC15A3, SLC2A6, SLC43A2, SMAP2, SOCS1, SOCS3, SOD2, SPHK1, SPI1, SQOR, SRC, STAB1, STAT5A,
STX11, TAP1, TBXAS1, TCIRG1, TGFB1, THEMIS2, TICAM1, TLR2, TLR8, TNF, TNFAIP2, TNFAIP8, TNFRSF14, TNFRSF1B, TNIP1, TOM1, TRAF1, TRIM25, TYMP, TYROBP, UNC93B1, VASP, VAV1, WAS, ZC3H12A
